renal response to blood flow involved in circulatory renin-angiotensin regulation of systemic arterial blood pressure
Mus musculus, Gene Ontology annotations

The physiological response of the kidneys to a decrease in blood flow.

Identifier: GO:0001999
Parent terms: is a renal system process involved in regulation of systemic arterial blood pressure; part of regulation of systemic arterial blood pressure by circulatory renin-angiotensin
Child terms with annotated genes: detection of renal blood flow (1); renin secretion into blood stream (4)
Aspect: biological process
Evidence codes: IMP mutant phenotype

Genes annotated directly (1):
- Agt (angiotensinogen): acts upstream of or within, IMP PMID:11606482

Further genes annotated to more specific terms (5):
- Agtr1a (angiotensin II receptor, type 1a)
- Comt (catechol-O-methyltransferase)
- Ednrb (endothelin receptor type B)
- Piezo2 (piezo-type mechanosensitive ion channel component 2)
- Sucnr1 (succinate receptor 1)
